Organism: Homo sapiens
Source: Human Protein Atlas

Genes (275):
RAP1GAP2, CASP5, TIGAR, NLRC4, CHMP1A, FNIP2, DOK3, CALHM2, RGS12, SGPL1, PATL1, ZYX, PTPN13, CMTM6, GNGT2, TCIRG1, NR1H3, CEBPG, TRAPPC11, DENND6B, SPNS1, PGLYRP2, HFE, ZNF710, DOK1,
CATSPERG, RAB35, SH2D1B, ZMYND12, GTPBP1, CCRL2, HEY1, RAB8A, RRP12, OSGIN1, WWP2, TIMP1, ACLY, ATF3, COLGALT1, RHOC, MEIKIN, DLC1, IFNGR2, C17orf58, ARAP1, ZNF513, TRPC4AP, WDFY1, SNN,
ITLN1, PSME1, GLTPD2, RAD9B, CERT1, GRIN3A, DHX16, RAB5A, GSTA4, IL15, VAMP5, SLC20A1, PFKFB4, HCK, OAS3, TFE3, SPTLC1, SIRAL1, UBE2L6, MCTP1, RNF169, TNFRSF1B, CLN6, GRK2, NEFH,
MRAS, RABGAP1L, PDE8A, ITGB5, LRRC25, GNAI3, FEM1C, C10orf105, ZNF112, ATP6V1D, HDLBP, GYG1, TNS1, IFI44L, BATF2, RPP14, TNF, SPRED1, UBA1, LY6E, DNASE2, C3orf38, CASP1, LTF, RAB2A,
STK40, AP3S2, RABGGTA, NOXA1, NFKBIZ, SYAP1, RALB, CYBC1, RELT, CROCC2, MCU, ADAP1, MAN2B2, WDR1, ADGRE2, KCTD21, PILRA, AIF1, SPIDR, ITGAV, MAPRE3, STK10, SUSD6, STX11, SERPINA1,
SMAP2, ARL14EPL, GALE, CDK2AP1, AMPD2, BCL2A1, TPMT, PTP4A3, PPM1F, NOCT, SLC39A13, LYPD2, DENND3, FCGR2C, TLR1, VMO1, CPPED1, PARP14, CD58, TUBA1A, VPS26C, ADSS2, RNF2, NEURL1, SLC18A1,
TCF7L2, P2RX1, MFN2, PDXK, ICAM4, ECE1, STXBP2, TBC1D8, PPP1R17, CRISP3, FGR, CABLES2, P2RX7, MAPKAPK3, SH3BP2, LYNX1, ZFAND5, MLC1, ASH2L, ACTR1A, SGTA, TRIQK, CHMP5, CCDC71, LBX2,
KLHL18, ATL3, NFKB1, CDC42EP2, ITGAL, VAV1, CLIP4, ACP2, APOA2, CX3CR1, IFIT5, CAMTA2, TNFRSF8, DEDD2, TUBA1B, ARHGAP1, GMFB, IFITM3, JUNB, JMJD7-PLA2G4B, ARFGAP3, CHST15, LYN, ARRB1, PITPNM1,
TBCD, PECAM1, PLBD2, ERGIC1, GUCY1B1, RAP2B, SOX15, LILRB2, FUCA1, LYST, EFNB1, PSME3, NUCB1, CHST2, RIN1, SCAMP1, OSBPL5, GLTP, SNX24, RXRA, USB1, CYP4F22, TBCE, LILRA1, SLC9D1,
BID, LST1, PLEKHO2, ARHGEF11, SIK3, SERPINA2, EPS8, FGD4, LDHD, FAM120B, MMP8, CDC50A, MYO10, INTS3, PSMA4, FCGR3A, CSRNP1, CHFR, BRICD5, CALM2, CSNK1G2, TPCN2, SLC31A2, SDC3, ABI3,
MAPK1, SEMA3A, LCN2, HIVEP3, GOLM2, XPR1, TIAM2, RTL8C, SFMBT2, LILRA2, GPCPD1, LPCAT1, GLE1, PTGER4, SLC35E4, FRMD3, ITGAX, CKB, MAP2K3, CEACAM8, FGFRL1, DGLUCY, CFAP184, ZZEF1, GCH1

Gene class: Blood expression cluster 37: Monocytes & Neutrophils - Innate immune response
